Organism: Mus musculus
Source: miEAA, GO Annotations indirect mature

microRNAs (33):
mmu-miR-687, mmu-miR-3473c, mmu-miR-19b-3p, mmu-miR-7b-5p, mmu-miR-669b-5p, mmu-miR-1251-5p, mmu-miR-410-3p, mmu-miR-1897-5p, mmu-miR-98-5p, mmu-miR-882, mmu-miR-3065-5p, mmu-miR-1961, mmu-miR-17-5p, mmu-miR-344e-3p, mmu-let-7i-5p, mmu-let-7a-5p, mmu-miR-369-3p, mmu-let-7f-5p, mmu-let-7d-5p, mmu-let-7g-5p, mmu-miR-185-5p, mmu-miR-3473a, mmu-miR-3057-5p, mmu-miR-155-5p, mmu-miR-301b-3p,
mmu-miR-344d-3p, mmu-let-7e-5p, mmu-let-7c-5p, mmu-miR-374b-5p, mmu-miR-297a-5p, mmu-miR-190a-5p, mmu-miR-181a-5p, mmu-let-7b-5p

microRNA set: cGMP metabolic process (GO:0046068)
